Organism: Candida dubliniensis CD36
Source: Gene Ontology annotations
Aspect: biological process
Evidence codes: IEA electronic annotation

Genes annotated directly: acts upstream of or within, IEA (4):
- HHT2 (histone)
- HHT21 (Hht21p)
- IPL1 (aurora kinase)
- BUB1 (protein kinase)

GO term: mitotic sister chromatid biorientation
The mitotic cell cycle process in which sister chromatids establish stable, end-on attachments to the plus ends of microtubules emanating from opposite spindle poles, oriented such that separation can proceed. This is the final step in metaphase plate congression.
Identifier: GO:1990758
Parent terms: is a sister chromatid biorientation; is a attachment of mitotic spindle microtubules to kinetochore
